Relations of Homo sapiens VPS52 in curated interaction databases, through Pathway Commons

VPS52 interacts with AAMP (IntAct/BioGRID) [PMID 25416956, 29892012]; AIFM1 (DIP) [PMID 25799061]; AIRIM (IntAct/BioGRID) [PMID 25416956, 32296183]; AQP3 (BioGRID) [PMID 33961781]; ARL10 (BioGRID) [PMID 35844135]; ARNT2 (IntAct/BioGRID) [PMID 24722188]; ATG9A (BioGRID) [PMID 34369648]; ATP6V1D (IntAct/BioGRID) [PMID 25416956, 32296183]; BORCS6 (IntAct/BioGRID) [PMID 32296183, 34079125]; BRD1 (BioGRID) [PMID 31753913]; BRD4 (IntAct) [PMID 22761572]; BSG (IntAct/BioGRID) [PMID 26186194, 28514442, 33961781]; BYSL (IntAct/BioGRID) [PMID 32296183]; C1orf216 (IntAct/BioGRID) [PMID 32296183]; C2CD6 (IntAct/BioGRID) [PMID 32296183]; C4BPB (IntAct/BioGRID) [PMID 26186194, 28514442, 33961781]; C9orf78 (BioGRID) [PMID 35241646]; CABP5 (IntAct/BioGRID) [PMID 32296183]; CACNA1A (IntAct/BioGRID) [PMID 21078624]; CCDC102B (IntAct/BioGRID) [PMID 32296183]; CCDC13 (IntAct/BioGRID) [PMID 32296183]; CCDC146 (IntAct/BioGRID) [PMID 25416956, 32296183]; CCDC185 (IntAct/BioGRID) [PMID 32296183]; CCDC187 (BioGRID) [PMID 32296183]; CCDC33 (BioGRID) [PMID 25416956].
VPS52 interacts with CCDC57 (IntAct/BioGRID) [PMID 32296183]; CCHCR1 (IntAct/BioGRID) [PMID 32296183]; CD79B (IntAct/BioGRID) [PMID 28514442, 33961781]; CDC20B (IntAct/BioGRID) [PMID 32296183]; CDC42 (BioGRID) [PMID 31871319]; CDC5L (IntAct/BioGRID) [PMID 32296183]; CDK18 (IntAct/BioGRID) [PMID 32296183]; CEP19 (IntAct/BioGRID) [PMID 32296183]; CFAP184 (BioGRID) [PMID 33961781]; CFAP206 (IntAct/BioGRID) [PMID 32296183]; CLEC16A (BioGRID) [PMID 36538041]; CLEC2B (BioGRID) [PMID 33961781]; CMKLR1 (BioGRID) [PMID 33961781]; CNGA3 (IntAct/BioGRID) [PMID 28514442, 33961781]; CTDP1 (IntAct/BioGRID) [PMID 31240132]; CWF19L2 (IntAct/BioGRID) [PMID 32296183]; CXCR4 (BioGRID) [PMID 33961781]; DCX (IntAct/BioGRID) [PMID 32296183]; DDX6 (IntAct/BioGRID) [PMID 25416956, 32296183]; DIABLO (BioGRID) [PMID 32877691]; DNAJC11 (IntAct/BioGRID) [PMID 32296183]; DTNB (IntAct/BioGRID) [PMID 32296183]; EFNA4 (BioGRID) [PMID 33961781]; EIPR1 (IntAct/BioGRID) [PMID 26186194, 27440922, 28514442, 33961781]; ENOPH1 (IntAct/BioGRID) [PMID 28514442, 33961781].
VPS52 interacts with EPM2AIP1 (IntAct/BioGRID) [PMID 25416956, 32296183]; ESR2 (BioGRID) [PMID 29509190]; EXD2 (BioGRID) [PMID 32877691]; EXOC3 (BioGRID) [PMID 33961781]; FAF2 (IntAct/BioGRID) [PMID 26186194, 28514442]; FAM110A (IntAct/BioGRID) [PMID 32296183]; FAM161A (IntAct/BioGRID) [PMID 30886144, 32296183]; FAM161B (IntAct/BioGRID) [PMID 32296183]; FAM184A (IntAct/BioGRID) [PMID 25416956]; FAM50B (IntAct/BioGRID) [PMID 32296183]; FCER1A (BioGRID) [PMID 33961781]; GEM (IntAct/BioGRID) [PMID 32296183]; GFM2 (IntAct/BioGRID) [PMID 25416956]; GINS2 (BioGRID) [PMID 33961781]; GOLGA1 (IntAct/BioGRID) [PMID 25416956, 32296183]; GORASP2 (IntAct/BioGRID) [PMID 32296183]; GPKOW (IntAct/BioGRID) [PMID 32296183]; GPR17 (BioGRID) [PMID 33961781]; GPR182 (BioGRID) [PMID 33961781]; HAUS1 (IntAct/BioGRID) [PMID 25416956]; HDAC4 (IntAct/BioGRID) [PMID 32296183]; HEATR1 (BioGRID) [PMID 25416956]; HGS (IntAct/BioGRID) [PMID 26871637]; HNF4A (BIND) [PMID 14988562]; HOXB5 (IntAct/BioGRID) [PMID 32296183].
VPS52 interacts with IKBIP (IntAct/BioGRID) [PMID 28514442]; INSYN1 (BioGRID) [PMID 33961781]; JAKMIP2 (IntAct/BioGRID) [PMID 32296183]; KANK2 (IntAct/BioGRID) [PMID 25416956]; KIAA1217 (IntAct/BioGRID) [PMID 25416956]; KIF5B (IntAct/BioGRID) [PMID 25416956]; KIF9 (IntAct/BioGRID) [PMID 32296183]; KIFC3 (IntAct/DIP/BioGRID) [PMID 25799061, 32296183]; KLC3 (IntAct/BioGRID) [PMID 25416956]; KLHL42 (IntAct/BioGRID) [PMID 32296183]; KLRK1 (BioGRID) [PMID 33961781]; KXD1 (BioGRID) [PMID 33961781]; LMBR1L (BioGRID) [PMID 31073040]; LMNB1 (DIP) [PMID 25799061]; LMO4 (IntAct/BioGRID) [PMID 25416956]; LNX1 (IntAct/BioGRID) [PMID 32296183]; MAGEL2 (BioGRID) [PMID 28973533]; MAPK3 (IntAct/BioGRID) [PMID 24722188]; MAX (BIND) [PMID 12808131]; METTL13 (IntAct/BioGRID) [PMID 25416956]; MFAP1 (IntAct/BioGRID) [PMID 25416956, 32296183]; MID2 (IntAct) [PMID 30886144]; MKI67 (IntAct/BioGRID) [PMID 26949251]; MRPL1 (IntAct/BioGRID) [PMID 32296183]; MRPL11 (IntAct/BioGRID) [PMID 25416956].
VPS52 interacts with MYC (BIND/BioGRID) [PMID 12808131, 35013218]; MYCN (BioGRID) [PMID 35013218]; NDC80 (IntAct/BioGRID) [PMID 32296183]; NFKBIB (IntAct/BioGRID) [PMID 25416956, 31515488]; NINL (BioGRID) [PMID 26485645, 28718761]; NOP2 (IntAct/BioGRID) [PMID 25416956]; NR2C2 (BioGRID) [PMID 30463901]; NR2C2AP (IntAct/BioGRID) [PMID 32296183]; NTRK1 (BioGRID) [PMID 25921289]; ODAD1 (BioGRID) [PMID 33961781]; OTUD6A (IntAct/BioGRID) [PMID 32296183]; PEX14 (BioGRID) [PMID 34079125]; PIMREG (IntAct/BioGRID) [PMID 26871637]; PKN3 (IntAct/BioGRID) [PMID 32296183]; PLEKHA4 (BioGRID) [PMID 31091453]; PPM1G (IntAct/BioGRID) [PMID 28330616]; PPP1R18 (IntAct/BioGRID) [PMID 25416956, 32296183]; PRKAA1 (IntAct/BioGRID) [PMID 25416956]; PRKAA2 (IntAct/BioGRID) [PMID 25416956]; PRKN (BioGRID) [PMID 35256949]; PSMC5 (IntAct/BioGRID) [PMID 28514442, 33961781]; PSMD14 (BioGRID) [PMID 30745168]; RAB4A (IntAct/BioGRID) [PMID 25416956, 31515488, 34079125]; RAB4B (IntAct/BioGRID) [PMID 32296183]; RABEP1 (BioGRID) [PMID 33961781].
VPS52 interacts with RABEP2 (BioGRID) [PMID 21516116]; RAC1 (BioGRID) [PMID 31871319]; RHOA (BioGRID) [PMID 31871319]; RHOF (BioGRID) [PMID 31871319]; RIGI (BioGRID) [PMID 32513696]; RNF4 (BioGRID) [PMID 29180619]; RNF41 (IntAct/BioGRID) [PMID 25416956, 27803151, 28542518, 28973533, 29560723, 32296183 and 1 more]; RPS6KA1 (BioGRID) [PMID 31678930]; RPS6KA2 (BioGRID) [PMID 31678930]; RUNX1T1 (IntAct/BioGRID) [PMID 32296183]; SCNM1 (IntAct/BioGRID) [PMID 32296183]; SH2D4A (IntAct/BioGRID) [PMID 25416956]; SLAMF1 (BioGRID) [PMID 26186194, 33961781]; SLC18A2 (BioGRID) [PMID 33961781]; SLC2A9 (BioGRID) [PMID 33961781]; SMARCE1 (IntAct/BioGRID) [PMID 32296183]; SMC3 (BioGRID) [PMID 31010829]; SNAP29 (DIP) [PMID 25799061]; SNCA (BioGRID) [PMID 36634849]; SPACA1 (IntAct/BioGRID) [PMID 28514442]; STX11 (IntAct/BioGRID) [PMID 25416956]; STX12 (DIP) [PMID 25799061]; STX16 (DIP) [PMID 25799061]; STX6 (DIP/BioGRID) [PMID 20685960, 23932592, 25799061]; TAB2 (IntAct/BioGRID) [PMID 32296183].
VPS52 interacts with TAF1 (BIND) [PMID 12808131]; TBC1D1 (IntAct/BioGRID) [PMID 32296183]; TBC1D22B (IntAct/BioGRID) [PMID 25416956, 29892012, 32296183]; TCEANC (IntAct/BioGRID) [PMID 25416956, 32296183]; TCP11L1 (IntAct/BioGRID) [PMID 32296183]; TEAD4 (IntAct/BioGRID) [PMID 25416956, 26871637]; TFRC (DIP) [PMID 25799061]; THAP11 (IntAct/BioGRID) [PMID 25416956, 32296183]; THAP8 (BioGRID) [PMID 33961781]; TIPARP (BioGRID) [PMID 35439318]; TMEM9 (BioGRID) [PMID 33961781]; TPM3 (IntAct/BioGRID) [PMID 25416956]; TRAF4 (IntAct/BioGRID) [PMID 32296183]; TRAF6 (IntAct/BioGRID) [PMID 25416956, 32296183]; TRIM66 (BioGRID) [PMID 31753913]; TRIM67 (BioGRID) [PMID 36215168]; TSSK3 (IntAct/BioGRID) [PMID 25416956, 32296183]; TSTD2 (IntAct/BioGRID) [PMID 25416956, 32296183]; TXLNA (IntAct/BioGRID) [PMID 25416956, 32296183, 33961781]; TXLNB (IntAct/BioGRID) [PMID 32296183]; TXN2 (IntAct/BioGRID) [PMID 25416956, 32296183]; USP2 (IntAct/BioGRID) [PMID 25416956, 32296183]; VAMP3 (DIP) [PMID 25799061]; VAMP4 (DIP/BioGRID) [PMID 20685960, 25799061]; VEZF1 (IntAct/BioGRID) [PMID 32296183].
VPS52 interacts with VPS28 (IntAct/BioGRID) [PMID 21516116, 25416956, 26871637]; VPS33A (BioGRID) [PMID 29778605]; VPS50 (IntAct/DIP/BioGRID) [PMID 25799061, 26186194, 26496610, 27440922, 28514442, 33961781]; VPS51 (IntAct/DIP/BioGRID) [PMID 20685960, 23932592, 25799061, 27440922]; VPS53 (IntAct/DIP/BioGRID/HPRD) [PMID 15878329, 20685960, 25799061, 27440922, 28542518, 35831314]; VPS54 (IntAct/DIP/BioGRID) [PMID 20685960, 25799061, 27440922]; VRK1 (BioGRID) [PMID 22939629]; VTI1A (DIP) [PMID 23932592, 25799061]; WASHC3 (IntAct/BioGRID) [PMID 32296183]; WTAP (IntAct/BioGRID) [PMID 21516116, 25416956, 32296183]; XPO1 (BioGRID) [PMID 26673895]; ZC2HC1C (IntAct/BioGRID) [PMID 32296183]; ZMAT2 (IntAct/BioGRID) [PMID 25416956]; ZNF417 (IntAct/BioGRID) [PMID 32296183]; ZNF587 (IntAct/BioGRID) [PMID 32296183]; ZRANB1 (BioGRID) [PMID 35944360]; ZUP1 (BioGRID) [PMID 29576527].
VPS52 is in a complex with VPS50 (IntAct/CORUM) [PMID 14681455, 25799061]; VPS51 (IntAct/CORUM) [PMID 14681455, 20685960, 25799061]; VPS53 (IntAct/CORUM) [PMID 14681455, 20685960, 25799061]; VPS54 (IntAct/CORUM) [PMID 14681455, 20685960, 25799061].